phosphotransferase activity, carboxyl group as acceptor
Escherichia coli K-12, Gene Ontology annotations

Catalysis of the transfer of a phosphorus-containing group from one compound (donor) to a carboxyl group (acceptor).

Identifier: GO:0016774
Parent terms: is a transferase activity, transferring phosphorus-containing groups
Child terms with annotated genes: acetylglutamate kinase activity (1); aspartate kinase activity (3); glutamate 5-kinase activity (1); phosphoglycerate kinase activity (1); acetate kinase activity (5); carbamate kinase activity (3); propionate kinase activity (1)
Aspect: molecular function
Evidence codes: IDA direct assay; IEA electronic annotation

Genes annotated directly (5):
- glrK (histidine kinase GlrK): enables, IDA PMID:15522865
- tdcD (propionate kinase): enables, IEA
- glnL (protein histidine kinase NtrB): enables, IDA PMID:2848245
- ackA (acetate kinase): enables, IEA
- rcsD (RcsD phosphotransferase): enables, IEA

Further genes annotated to more specific terms (12):
purT, lysC, metL, proB, eutQ, thrA, yqeA, argB, yahI, pgk, eutP, AllK
